DBF2
Saccharomyces cerevisiae, YeastEnrichr library PPI Hubs BioGRID 2018

Set type: interaction partners of the named gene

Genes (132):
- ADD37 (Add37p)
- ADH7 (NADP-dependent alcohol dehydrogenase)
- ADK1 (adenylate kinase ADK1)
- AIM17 (Aim17p)
- AIM3 (Aim3p)
- AMD1 (AMP deaminase)
- ARC1 (Arc1p)
- AVT3 (Avt3p)
- AVT4 (Avt4p)
- BDF2 (Bdf2p)
- BFR2 (rRNA-processing protein BFR2)
- BUD14 (protein phosphatase regulator BUD14)
- BUD16 (putative pyridoxal kinase BUD16)
- CAF20 (Caf20p)
- CAF4 (Caf4p)
- CAF40 (CCR4-NOT core subunit CAF40)
- CAR2 (ornithine-oxo-acid transaminase)
- CBF1 (Cbf1p)
- CCR4 (CCR4-NOT core exoribonuclease subunit CCR4)
- CCW22 (pseudo)
- CDC12 (septin CDC12)
- CDC13 (telomere-binding protein CDC13)
- CDC14 (phosphoprotein phosphatase CDC14)
- CDC15 (serine/threonine protein kinase CDC15)
- CDC20 (ubiquitin-protein transferase activating protein CDC20)
- CDC28 (cyclin-dependent serine/threonine-protein kinase CDC28)
- CDC33 (translation initiation factor eIF4E)
- CDC36 (CCR4-NOT core subunit CDC36)
- CDC5 (polo kinase CDC5)
- CHS2 (chitin synthase CHS2)
- CLB2 (B-type cyclin CLB2)
- CLB3 (B-type cyclin CLB3)
- CRM1 (exportin CRM1)
- CUZ1 (Cuz1p)
- CYR1 (adenylate cyclase)
- DHH1 (DExD/H-box ATP-dependent RNA helicase DHH1)
- DRS1 (putative ATP-dependent RNA helicase)
- EHT1 (medium-chain fatty acid ethyl ester synthase/esterase)
- ELP2 (Elongator subunit ELP2)
- EMI2 (putative glucokinase)
- ESBP6 (Esbp6p)
- FAA1 (long-chain fatty acid-CoA ligase FAA1)
- FPK1 (serine/threonine protein kinase FPK1)
- GFA1 (glutamine--fructose-6-phosphate transaminase (isomerizing) GFA1)
- GLY1 (threonine aldolase GLY1)
- GPD2 (glycerol-3-phosphate dehydrogenase (NAD(+)) GPD2)
- GPH1 (glycogen phosphorylase)
- GUS1 (glutamate--tRNA ligase GUS1)
- HAB1 (Hab1p)
- HHO1 (histone H1)
- HHT1 (histone H3)
- HHT2 (histone H3)
- HMT1 (protein-arginine omega-N methyltransferase HMT1)
- HOF1 (formin-binding protein HOF1)
- HSP42 (heat shock protein HSP42)
- HSV2 (phosphatidylinositol-3,5-bisphosphate binding protein HSV2)
- HTZ1 (histone H2AZ)
- ILV6 (acetolactate synthase regulatory subunit)
- IQG1 (Iqg1p)
- KKQ8 (putative serine/threonine protein kinase KKQ8)
- LFT1 (Lft1p)
- MCP1 (Mcp1p)
- MES1 (methionine--tRNA ligase MES1)
- MET17 (bifunctional cysteine synthase/O-acetylhomoserine aminocarboxypropyltransferase MET17)
- MKT1 (Mkt1p)
- MOB1 (Mob1p)
- MRPL9 (mitochondrial 54S ribosomal protein uL3m MRPL9)
- MTD1 (methylenetetrahydrofolate dehydrogenase (NAD(+)))
- NCL1 (tRNA (cytosine-C5-)-methyltransferase)
- NDJ1 (Ndj1p)
- NET1 (Net1p)
- NHP10 (Nhp10p)
- NPA3 (GTPase NPA3)
- NSE1 (Smc5-Smc6 complex subunit NSE1)
- NTR2 (Ntr2p)
- NVJ2 (Nvj2p)
- OAF1 (oleate-activated transcription factor OAF1)
- OSH2 (oxysterol-binding protein related protein OSH2)
- PAH1 (phosphatidate phosphatase PAH1)
- PNC1 (nicotinamidase)
- POP2 (CCR4-NOT core DEDD family RNase subunit POP2)
- PRE10 (proteasome core particle subunit alpha 7)
- PRM10 (pheromone-regulated protein PRM10)
- PRO1 (glutamate 5-kinase)
- PSG1 (Psg1p)
- QCR6 (ubiquinol--cytochrome-c reductase subunit 6)
- RGD3 (Rgd3p)
- RIB4 (lumazine synthase RIB4)
- RNT1 (ribonuclease III)
- RPL43B (60S ribosomal protein eL43 RPL43B)
- RPN11 (proteasome regulatory particle lid subunit RPN11)
- RPN5 (proteasome regulatory particle lid subunit RPN5)
- RPT3 (proteasome regulatory particle base subunit RPT3)
- RPT5 (proteasome regulatory particle base subunit RPT5)
- RRP5 (Rrp5p)
- RVB2 (RuvB family ATP-dependent DNA helicase reptin)
- SAP185 (Sap185p)
- SAS10 (rRNA-processing protein SAS10)
- SEC2 (guanine nucleotide exchange factor SEC2)
- SEC23 (GTPase-activating protein SEC23)
- SEC27 (coatomer subunit beta')
- SHM2 (glycine hydroxymethyltransferase SHM2)
- SIS1 (type II HSP40 co-chaperone SIS1)
- SNF1 (AMP-activated serine/threonine-protein kinase catalytic subunit SNF1)
- SPC29 (Spc29p)
- SRO77 (putative Rab GTPase-binding protein SRO77)
- SSB2 (Hsp70 family ATPase SSB2)
- SSD1 (mRNA-binding translational repressor SSD1)
- SSN3 (cyclin-dependent serine/threonine protein kinase SSN3)
- TEF2 (translation elongation factor EF-1 alpha)
- TEM1 (Ras family GTPase TEM1)
- TGL1 (sterol esterase)
- TPS1 (alpha,alpha-trehalose-phosphate synthase (UDP-forming) TPS1)
- TRM112 (RNA methylation protein TRM112)
- TRP3 (bifunctional anthranilate synthase/indole-3-glycerol-phosphate synthase)
- TUB2 (beta-tubulin)
- VAM6 (Vam6p)
- VHS2 (Vhs2p)
- VMA1 (H(+)-transporting V1 sector ATPase subunit A)
- VPS27 (ESCRT-0 subunit protein VPS27)
- YBR138C (uncharacterized protein)
- YGR038C-A (gag protein)
- YJL213W (uncharacterized protein)
- YJR142W (uncharacterized protein)
- YKR041W (uncharacterized protein)
- YMR196W (uncharacterized protein)
- YNL284C-A (gag protein)
- YPK1 (serine/threonine protein kinase YPK1)
- YPL150W (non-specific serine/threonine protein kinase)
- YPL257W-A (gag protein)
- YPR137C-A (gag protein)
- ZWF1 (glucose-6-phosphate dehydrogenase)
